# peptidylglycine monooxygenase activity

Organism: Mus musculus
Source: Gene Ontology annotations
Aspect: molecular function
Evidence codes: IBA biological aspect of ancestor; IDA direct assay; IEA electronic annotation; ISO sequence orthology; ISS sequence or structural similarity; TAS traceable author statement

Catalysis of the reaction: peptidyl-glycine + ascorbate + O2 = peptidyl(2-hydroxyglycine) + dehydroascorbate + H2O.

Genes annotated directly (1):
- Pam (peptidylglycine alpha-amidating monooxygenase): enables, TAS PMID:10219055; IDA (has input Oxt; part of protein maturation) PMID:9562574; IEA; ISS; 2 more

Identifier: GO:0004504
Synonyms: peptidylglycine 2-hydroxylase activity
Parent terms: is a oxidoreductase activity, acting on paired donors, with incorporation or reduction of molecular oxygen, reduced ascorbate as one donor, and incorporation of one atom of oxygen
